Organism: Homo sapiens
Source: ChEA3 tissue library, colon
Content: genes co-expressed with the factor in samples of this tissue

Co-expressed genes (300):
MTND6P19, AK6P2, TXNP7, RP11-444J21.2, STIP1P3, CLIC4P3, RP11-77G22.2, MTRF1LP1, CICP22, TNPO1P2, GS1-259H13.7, SPATA31F2P, AE000658.25, AMBN, IGKV1-16, PROS2P, TRBV10-2, HMGN1P2, TRBV12-5, PPY, RP11-573M3.3, AMD1P3, IGHVII-23-1, AC005041.11, DPP3P1,
SLCO1C1, TRPC5OS, GTF2IP23, RP13-93L13.2, PRSS29P, CH17-124M20.1, RP11-831H9.11, RPSAP45, RP11-428P16.2, RP6-186E3.1, NPSR1, MYADML, RP11-718B12.1, RP11-332O19.2, RP11-466G12.3, ALG1L9P, XXBAC-BPG181M17.5, NPM1P21, KRT18P64, POTEJ, AC080125.1, AC073055.2, UBTFL11, ZP1, RP11-123C21.2,
RPSAP18, UBA52P8, RP11-466F5.3, GGT3P, CTD-2302E22.5, PI3, CROCCP4, IDNK, SLC66A1LP, RP11-325E14.2, TSPYL6, FAM227B, RP11-603K19.1, AC096664.1, KRT18P31, FAM86KP, SSX2, DYNLT5, COL6A4P1, HNRNPA1P5, RP11-554D14.2, RPS26P28, PAGE2, DAZL, RAB7B,
RP11-382F24.1, RP11-567M21.3, PGM5P4, CHST1, DMRTB1, TCF15, UBTFL9, CT45A6, MTCO1P15, CT45A1, ZBTB49, RP11-438N5.2, CT45A5, MAGEB16, U82695.5, CT45A3, RPS26P2, TNRC18P2, CIBAR1P2, TEX13C, AC090958.1, FGD5P1, PNMA5, SLC25A3P1, CYP4F11,
FMR1NB, CT45A10, PAGE5, ZMYND12, H2AB3, RPS2P4, RPL5P9, SIAH1P1, EZHIP, TRIM53CP, PSMC1P10, NDUFB4P1, DCAF8L1, RP11-402P6.12, MAGEA8, SLC35E4, TRIM43B, AP000350.10, CTAG1B, EIF1AY, GAGE12J, SLC24A5, TEX13D, VCX2, AC009133.22,
VCX3A, TUBA3E, SNAP23P1, TFDP3, SHLD3, NR5A1, KRT18P9, TRBV9, ARL2-SNX15, TOR1A, DCD, CTAG1A, PRDM12, CARF, RP11-213G2.1, PABPC1P2, HSP90AA4P, MAGEA1, RFPL4B, DPH6, SLC6A16, VCX, DPPA5, F8A2, CT45A9,
TDRD12, SCGB2A1, HSP90AB4P, NSUN4, DUXA, RP11-154D6.2, RP5-867C24.1, KRT8P50, RHOXF1, MRPS31P2, CFAP68, NPAT, MRPS18C, PAGE2B, ZNF750, SERPINB8, KRT14, C2orf15, SLC4A1APP1, SPATC1L, DYNLT2B, RP11-16L9.1, C9orf85, RP11-577H5.1, HSD17B7,
TSLIG2, KRT31, CRLF3, REDIC1, FBXL17, RP11-565P22.6, CTD-2620I22.2, RP11-476M19.1, TRIM43, SDHAP3, SSU72L4, CRIPTO3, SSX9P, SSX3, IL9R, TMED4, RP11-93O17.2, SMUG1, UBA3, TMEM105, SUMF1, FKBP6, CDH26, LYPD6B, RP11-404K5.2,
RPSAP17, PDCD2L, RPL14P1, CTDSPL2, LRPAP1, IL31RA, SWSAP1, WDR20, XYLB, RP11-510I6.2, RP11-51O6.1, MIXL1, RP5-1065J22.4, RPS2P32, ZNF273, SSX4, SSX4B, PKMP5, TRAPPC5, CFAP20DC, GAGE2E, C19orf25, ANKRD39, TMA16, GDAP2,
H3-4, LTC4S, ZNF420, ZNF708, CCDC89, PSMG2, TZMP1, OCIAD2, RP13-88F20.1, GAGE13, CCL26, LRRC37A5P, RP11-40A7.2, RP4-738P11.3, RNF121, CST2, PDZK1IP1, CRIPT, PARS2, SAGE1, HMGB1P48, GAGE1, STRIP2, PRAMEF13, ZG16B,
SMIM7, RP11-393I2.2, NDUFC1, CFAP73, RP11-638I8.1, RP11-402P6.15, GAPDHP40, PRAMEF34P, RP11-122G18.7, ST13P4, ZNF85, ATP6V1F, COX7A2, MESD, CD58, ST3GAL4, AC007325.4, MSS51, FBXO36, DZANK1, TMEM92, ZNF497, C6orf15, RCVRN, NLE1,
RP11-510M2.4, TMX2-CTNND1, GTF2H1, NUDT8, DLX6, SSU72L2, GLRX3, FTHL17, ZNF366, BCKDHA, ATP8B4, TRIM43CP, CT47A7, ABHD14A, PEX11G, ADAMTS7P1, CFAP206, MRPL42, AC064850.4, NAP1L6P, HSD11B1L, GCNA, PRSS21, DDX43, GAPDHP70

Transcription factor: RHOXF2 (Rhox homeobox family member 2)
